regulation of mitochondrion organization
Canis lupus familiaris, Gene Ontology annotations

Any process that modulates the frequency, rate or extent of a process involved in the formation, arrangement of constituent parts, or disassembly of a mitochondrion.

Identifier: GO:0010821
Synonyms: regulation of mitochondrion organisation
Parent terms: is a regulation of organelle organization
Regulates: regulates mitochondrion organization
Child terms with annotated genes: regulation of mitochondrial fusion (9); regulation of mitochondrial fission (15); regulation of release of cytochrome c from mitochondria (21); regulation of mitochondrial outer membrane permeabilization involved in apoptotic signaling pathway (15); positive regulation of mitochondrial DNA metabolic process (2); regulation of cristae formation (3)
Aspect: biological process
Evidence codes: IBA biological aspect of ancestor; IEA electronic annotation

Genes annotated directly (2):
- ATP13A2 (ATPase cation transporting 13A2): involved in, IBA; IEA
- PDE2A (phosphodiesterase 2A): involved in, IBA

Genes annotated directly: involved in, IEA (13):
- AKT3 (AKT serine/threonine kinase 3)
- SIRT7 (sirtuin 7)
- PRMT6 (protein arginine methyltransferase 6)
- VPS35 (VPS35 retromer complex component)
- PINK1 (PTEN induced kinase 1)
- RHOT1 (ras homolog family member T1)
- OPA1 (OPA1 mitochondrial dynamin like GTPase)
- SLC30A9 (solute carrier family 30 member 9)
- TMX2 (thioredoxin related transmembrane protein 2)
- PISD (phosphatidylserine decarboxylase)
- PRKN (parkin RBR E3 ubiquitin protein ligase)
- PARL (presenilin associated rhomboid like)
- EP300 (E1A binding protein p300)

Further genes annotated to more specific terms (53):
- A0A8I3Q5C3
- A0A8I3QT53
- ACAA2 (acetyl-CoA acyltransferase 2)
- BBC3 (BCL2 binding component 3)
- BID (BH3 interacting domain death agonist)
- BNIP3 (BCL2 interacting protein 3)
- C3orf33
- ENDOG (endonuclease G)
- FAM162A (family with sequence similarity 162 member A)
- GHITM (growth hormone inducible transmembrane protein)
- GPX1 (glutathione peroxidase 1)
- GSK3A (glycogen synthase kinase 3 alpha)
- GSK3B (glycogen synthase kinase 3 beta)
- HGF (hepatocyte growth factor)
- HIP1R (huntingtin interacting protein 1 related)
- HSF4 (heat shock transcription factor 4)
- HUWE1 (HECT, UBA and WWE domain containing E3 ubiquitin protein ligase 1)
- IGF1 (insulin like growth factor 1)
- LOC478277 (creatine kinase U-type, mitochondrial)
- LRRK2 (leucine rich repeat kinase 2)
- MARCHF5 (membrane associated ring-CH-type finger 5)
- MCU (mitochondrial calcium uniporter)
- MFF (mitochondrial fission factor)
- MICU1 (mitochondrial calcium uptake 1)
- MIEF1 (mitochondrial elongation factor 1)
- MLLT11 (MLLT11 transcription factor 7 cofactor)
- MMP9 (matrix metallopeptidase 9)
- MPV17L (MPV17 mitochondrial inner membrane protein like)
- MSTO1 (misato mitochondrial distribution and morphology regulator 1)
- MUL1 (mitochondrial E3 ubiquitin protein ligase 1)
- OMA1 (OMA1 zinc metallopeptidase)
- PGAM5 (PGAM family member 5, mitochondrial serine/threonine protein phosphatase)
- PLSCR3 (phospholipid scramblase 3)
- PMAIP1 (phorbol-12-myristate-13-acetate-induced protein 1)
- PPIF (peptidylprolyl isomerase F)
- PRELID1 (PRELI domain containing 1)
- PSMD10 (proteasome 26S subunit, non-ATPase 10)
- PYCARD (PYD and CARD domain containing)
- RALA (RAS like proto-oncogene A)
- RALBP1 (ralA binding protein 1)
- SLC25A31 (solute carrier family 25 member 31)
- SLC25A4 (solute carrier family 25 member 4)
- SLC25A5 (solute carrier family 25 member 5)
- SLC25A6 (solute carrier family 25 member 6)
- SLC35F6 (solute carrier family 35 member F6)
- SPIRE1 (spire type actin nucleation factor 1)
- SSBP1 (single stranded DNA binding protein 1)
- STAT2 (signal transducer and activator of transcription 2)
- TMEM102 (transmembrane protein 102)
- TMEM135 (transmembrane protein 135)
- VAT1 (vesicle amine transport 1)
- YME1L1 (YME1 like 1 ATPase)
- ZNF205 (zinc finger protein 205)
